Disease: Insulin-Like Growth Factor I Deficiency
Species: Rattus norvegicus
Database: Rat Genome Database disease ontology annotations
Identifier: DOID:9006877
Synonyms: Growth Retardation with Sensorineural Deafness and Mental Retardation; IGF1 Deficiency; IGF1-RELATED CONDITION
Parent terms: is a sensorineural hearing loss; is a Growth Disorders
Evidence codes: ISO sequence orthology

Genes annotated directly (1):
- Igf1 (insulin-like growth factor 1): ISO from CTD; ISO from ClinVar; ISO from OMIM
